FOXM1 (forkhead box M1)
Homo sapiens, TransmiR v3, literature

Activated microRNAs (3):
- hsa-mir-1306: Huh7;HCCLM3, ChIP; PMID 30219228
- hsa-mir-552: PANC1;HEK-293T, ChIP, Luciferase reporter assay; PMID 33867818
- hsa-mir-135b: PMID 21888875

Repressed microRNAs (6):
- hsa-mir-141: feedback loop; PMID 24918286
- hsa-mir-200a: PMID 24918286
- hsa-mir-200b: PMID 24918286
- hsa-mir-200c: PMID 24918286
- hsa-mir-429: PMID 24918286
- hsa-mir-509: A549, ChIP, Luciferase reporter assay; PMID 38495135
